# Brain - Caudate (Basal Ganglia) Male 50-59

Organism: Homo sapiens
Source: Enrichr library GTEx Tissues V8 2023
Set type: genes expressed above or below average in a tissue or tissue sample
Resource: https://gtexportal.org/home/

Up-regulated or higher (100):
- ACBD7 (acyl-CoA binding domain containing 7)
- ADORA2A (adenosine A2a receptor)
- AMBN (ameloblastin)
- ANKRD34B (ankyrin repeat domain 34B)
- ANO3 (anoctamin 3)
- AQP4 (aquaporin 4)
- ARPP19 (cAMP regulated phosphoprotein 19)
- ARPP21 (cAMP regulated phosphoprotein 21)
- C1QTNF4 (C1q and TNF related 4)
- CACNG4 (calcium voltage-gated channel auxiliary subunit gamma 4)
- CHAT (choline O-acetyltransferase)
- CHRM4 (cholinergic receptor muscarinic 4)
- CNMD (chondromodulin)
- CORT (cortistatin)
- CTXN1 (cortexin 1)
- CYP46A1 (cytochrome P450 family 46 subfamily A member 1)
- DACT2 (dishevelled binding antagonist of beta catenin 2)
- DGKB (diacylglycerol kinase beta)
- DLX6 (distal-less homeobox 6)
- DRD1 (dopamine receptor D1)
- ENTPD3 (ectonucleoside triphosphate diphosphohydrolase 3)
- ETNPPL (ethanolamine-phosphate phospho-lyase)
- FAM171A1 (family with sequence similarity 171 member A1)
- FBXL16 (F-box and leucine rich repeat protein 16)
- FKBP1B (FKBP prolyl isomerase 1B)
- GABRA2 (gamma-aminobutyric acid type A receptor subunit alpha2)
- GABRA4 (gamma-aminobutyric acid type A receptor subunit alpha4)
- GAD2 (glutamate decarboxylase 2)
- GAREM2 (GRB2 associated regulator of MAPK1 subtype 2)
- GNAL (G protein subunit alpha L)
- GNG7 (G protein subunit gamma 7)
- GPC5 (glypican 5)
- GPR139 (G protein-coupled receptor 139)
- GPR88 (G protein-coupled receptor 88)
- GRM3 (glutamate metabotropic receptor 3)
- GSG1L (GSG1 like)
- HCN2 (hyperpolarization activated cyclic nucleotide gated potassium and sodium channel 2)
- HHIPL1 (HHIP like 1)
- HPCA (hippocalcin)
- HS3ST5 (heparan sulfate-glucosamine 3-sulfotransferase 5)
- HTR6 (5-hydroxytryptamine receptor 6)
- JAKMIP1 (janus kinase and microtubule interacting protein 1)
- KCNH4 (potassium voltage-gated channel subfamily H member 4)
- KCTD17 (potassium channel tetramerization domain containing 17)
- KLF16 (KLF transcription factor 16)
- LGI1 (leucine rich glioma inactivated 1)
- LINGO3 (leucine rich repeat and Ig domain containing 3)
- LRRC10B (leucine rich repeat containing 10B)
- LRRN1 (leucine rich repeat neuronal 1)
- LRTM2 (leucine rich repeat transmembrane protein 2)
- MAPK4 (mitogen-activated protein kinase 4)
- MC4R (melanocortin 4 receptor)
- METRN (meteorin, glial cell differentiation regulator)
- MINDY4B (MINDY family member 4B)
- MLC1 (modulator of VRAC current 1)
- MMD2 (monocyte to macrophage differentiation associated 2)
- NCDN (neurochondrin)
- NECAB2 (N-terminal EF-hand calcium binding protein 2)
- NGEF (neuronal guanine nucleotide exchange factor)
- NR2E1 (nuclear receptor subfamily 2 group E member 1)
- NTSR2 (neurotensin receptor 2)
- ONECUT2 (one cut homeobox 2)
- OTOF (otoferlin)
- PCP4 (Purkinje cell protein 4)
- PCP4L1 (Purkinje cell protein 4 like 1)
- PDE10A (phosphodiesterase 10A)
- PDE1B (phosphodiesterase 1B)
- PLSCR5 (phospholipid scramblase family member 5)
- POU3F2 (POU class 3 homeobox 2)
- POU3F4 (POU class 3 homeobox 4)
- PPP1R1B (protein phosphatase 1 regulatory inhibitor subunit 1B)
- PPP3CA (protein phosphatase 3 catalytic subunit alpha)
- PRKCB (protein kinase C beta)
- PSD2 (pleckstrin and Sec7 domain containing 2)
- PTPN5 (protein tyrosine phosphatase non-receptor type 5)
- RASD2 (RASD family member 2)
- RESP18 (regulated endocrine specific protein 18)
- RGS14 (regulator of G protein signaling 14)
- RGS20 (regulator of G protein signaling 20)
- RGS8 (regulator of G protein signaling 8)
- RGS9 (regulator of G protein signaling 9)
- RIC8B (RIC8 guanine nucleotide exchange factor B)
- RLBP1 (retinaldehyde binding protein 1)
- RPRML (reprimo like)
- SCN4B (sodium voltage-gated channel beta subunit 4)
- SIX3 (SIX homeobox 3)
- SLC1A2 (solute carrier family 1 member 2)
- SLC24A2 (solute carrier family 24 member 2)
- SLC25A23 (solute carrier family 25 member 23)
- SLC35D3 (solute carrier family 35 member D3)
- SNN (stannin)
- SOWAHA (sosondowah ankyrin repeat domain family member A)
- SP9 (Sp9 transcription factor)
- SPEF1 (sperm flagellar and cilia associated 1)
- ST8SIA3 (ST8 alpha-N-acetyl-neuraminide alpha-2,8-sialyltransferase 3)
- STRIP2 (striatin interacting protein 2)
- SYNDIG1L (synapse differentiation inducing 1 like)
- TAC1 (tachykinin precursor 1)
- TMEM158 (transmembrane protein 158)
- YJEFN3 (YjeF N-terminal domain containing 3)
